Organism: Homo sapiens
Source: miEAA, NPInter mature

microRNAs (4):
hsa-miR-1224-3p, hsa-miR-296-3p, hsa-miR-324-3p, hsa-miR-186-3p

microRNA set: NONHSAG036880
